Set: PMC8481886-Table 1.xlsx-A Subsets-Fetal MSC UC MSC Bone Marrow MSC Adipose Tissue MSC MSC
Species: Homo sapiens
Database: Enrichr library Rummagene transcription factors
Study: PMC8481886
Set type: gene sets mined from supplementary tables of open-access papers
Resource: https://rummagene.com/

Genes (97):
PRRX1, ZNF365, HOXC9, COX7A1, HOXB2, PLAG1, APOL4, AGTR1, TCF7L2, PTGFR, PLD6, UFL1, CEP170, ATP6V1G2, BMP6, TSHZ3, RGS4, LACC1, APOL3, SLFN13, APOL1, NIBAN1, UNC5B, CPEB4, SLFN11,
MMP23B, ITGBL1, CSGALNACT2, LURAP1L, ESM1, ABTB2, ADAMTS2, CLCN5, AMPH, TCEAL7, CPED1, RGS17, HSPB7, DCN, MRGPRF, HSPB2, ABCA8, BCORL1, SAMD11, PSMB9, CAT, EGFLAM, NUPR1, NID1, SGCE,
AKT3, PYROXD2, HOXC8, CRYAB, ISLR, ADGRL4, MAN1A1, HOXC4, TRANK1, HAPLN1, TMEM204, KIAA1549L, SLC39A8, GSTT2, CLEC11A, ACVRL1, XYLT1, ELK3, FGFR1, TRIM52, DOK5, APOL2, TMEM200A, HSPB6, ASTE1,
HOXA5, PNMA2, NAALADL1, KCTD12, FAM50B, EDIL3, ITGA2, GSTT2B, IL15, EMILIN1, CFB, PHETA2, CD302, PLAC9, LUM, SETBP1, PRPH2, HHIP, NTM, BDNF, GLI2, C1R
